Organism: Rattus norvegicus
Source: Rat Genome Database Pathway Ontology annotations
Evidence codes: IDA direct assay; ISO sequence orthology

Genes annotated directly (11):
- Ugt1a2 (UDP glucuronosyltransferase 1 family, polypeptide A2): ISO PMID:17353665
- Cyp3a2 (cytochrome P450, family 3, subfamily a, polypeptide 2): ISO PMID:17353665
- Abcb1a (ATP binding cassette subfamily B member 1A): ISO PMID:17353665
- Slco2b1 (solute carrier organic anion transporter family, member 2b1): ISO PMID:17353665
- Abcg2 (ATP binding cassette subfamily G member 2): ISO PMID:17353665
- Ugt1a1 (UDP glucuronosyltransferase family 1 member A1): ISO PMID:17353665
- Slco1b2 (solute carrier organic anion transporter family member 1B2): ISO PMID:17353665
- Abcc2 (ATP binding cassette subfamily C member 2): ISO PMID:17353665
- Cyp2c79 (cytochrome P450, family 2, subfamily c, polypeptide 79): ISO PMID:17353665
- Abcb11 (ATP binding cassette subfamily B member 11): IDA PMID:15901796
- Cyp2d4 (cytochrome P450, family 2, subfamily d, polypeptide 4): ISO PMID:17353665

Pathway: statin pharmacokinetics pathway
The pathway of processing - absorption, distribution, metabolism or elimination - of statin. Statins are a class of drugs used to lower cholesterol. They act as inhibitors of HMG-CoA reductase, the enzyme that catalyzes an early rate-limiting step in cholesterol biosynthesis. Genetic variations can result in changes in the availability of the drug.
Identifier: PW:0000729
Parent terms: is a statin drug pathway
